Organism: Macaca mulatta
Source: Gene Ontology annotations
Aspect: biological process
Evidence codes: IEA electronic annotation

Genes annotated directly (1):
- TTN (titin): involved in, IEA

GO term: sarcomerogenesis
The process in which sarcomeres are added in series within a fiber.
Identifier: GO:0048769
Synonyms: myofibril production
Parent terms: is a actomyosin structure organization; part of myofibril assembly
